Transcription factor: Dlx5 (distal-less homeobox 5)
Species: Mus musculus
Database: TFLink, small-scale evidence

Targets (9):
- Alpl (alkaline phosphatase, liver/bone/kidney): chromatin immunoprecipitation assay, inferred by curator [GTRD, TRRUST]; PMID 29087512, 27924024, 15383550
- Dspp (dentin sialophosphoprotein): inferred by curator [TRRUST]; PMID 20843790, 29087512
- Gbx2 (gastrulation brain homeobox 2): inferred by curator [TRRUST]; PMID 18697905, 29087512
- Ibsp (integrin binding sialoprotein): chromatin immunoprecipitation assay, inferred by curator [GTRD, TRRUST]; PMID 29087512, 27924024, 16000302
- Igfbp3 (insulin-like growth factor binding protein 3): inferred by curator [TRRUST]; PMID 29087512, 17278996
- Myc (Myc proto-oncogene, bHLH transcription factor): inferred by curator [TRRUST]; PMID 29087512, 19497851
- Runx2 (runt related transcription factor 2): inferred by curator [TRRUST]; PMID 24355298, 17060321, 21187071, 16115867, 12815054, 29087512
- Sp7 (Sp7 transcription factor 7): chromatin immunoprecipitation assay, inferred by curator [GTRD, TRRUST]; PMID 18056716, 29087512, 27924024
- Wnt5a (WNT family member 5A): inferred by curator [TRRUST]; PMID 29087512, 21325536
